HP_ABNORMALITY_OF_THE_LARYNX
Homo sapiens, MSigDB 2026.2.Hs, Human Phenotype Ontology

Abnormality of the larynx. An abnormality of the larynx. [https://orcid.org/0000-0002-0736-9199]

Exact source: HP:0001600

Members (236):
ABCD3, ADAMTSL2, ADARB1, AFF4, AHDC1, ALPK3, AMER1, ANG, ANO3, ANXA11, APC, ARSL, ARVCF, ASAH1, ASXL3, ATP6V1E1, ATXN2, BCL11A, BRF1, BTD, C2CD3, CACNA1C, CAPN15, CASR, CAT,
CCNF, CDKN2A, CENPE, CFAP410, CHCHD10, CHD7, CHEK2, CHMP2B, CILK1, COL12A1, COMT, CREBBP, CTLA4, CTSK, DAO, DCTN1, DDRGK1, DDX3X, DHCR7, DLK1, DOT1L, DTYMK, DYNC2H1, DYNC2I1, DYNC2I2,
DYNC2LI1, EDN1, EFL1, EIF4A3, EP300, EPCAM, EPHB4, ERBB4, EXTL3, FBN1, FBXW7, FERMT1, FGF10, FGFR2, FGFR3, FIG4, FLNA, FLNB, FLVCR1, FOXE1, FRAS1, FREM2, FUS, GABRG2, GALC,
GBA1, GIPC1, GLE1, GLI3, GLT8D1, GMNN, GP1BB, GRIN2A, GRIP1, H3-3A, H3-3B, HAAO, HDAC4, HIRA, HLA-DPA1, HLA-DPB1, HNRNPA1, HNRNPR, HOXD13, HS3ST6, HSPG2, HYLS1, IDH1, IFT80, INTU,
JMJD1C, KANSL1, KAT6A, KAT6B, KCNMA1, KDM2B, KDM6B, KIF22, KIF7, KRAS, KRT14, KRT5, LAMA3, LAMB3, LAMC2, LBR, LMNA, LONP1, LRP12, LRP4, LTBP3, LTBP4, MAP3K7, MATR3, MDM2,
MEG3, MEIS2, MGP, MID1, MIR140, MKS1, MLH1, MSH2, MSH6, MT-CYB, MYMK, MYMX, NEFH, NEK1, NFIX, NIN, NLRP1, NOTCH2NLC, NOTCH3, NRCAM, NUTM2B-AS1, OPTN, ORC6, PCNT, PFN1,
PHIP, PIK3CA, PKDCC, PLG, PLP1, PMS1, PMS2, POLR1A, POLR3A, POR, PORCN, PPM1D, PRMT7, PRNP, PRPH, PRRX1, PRTN3, PSAP, PTH1R, PTPN22, PUF60, RAF1, RAI1, RALGAPA1, REL,
RFX7, RILPL1, ROBO1, RPL10, RREB1, RSPO1, RSPO2, RTL1, SATB2, SCARF2, SCN4A, SEC24C, SEMA3E, SERPING1, SETBP1, SF3B4, SIAH1, SLC26A2, SMAD2, SMAD4, SNIP1, SOD1, SOX4, SOX9, SPINK5,
SPTBN1, SQSTM1, SRPX2, SYT1, TAF1, TAF15, TARDBP, TBC1D32, TBK1, TBX1, TBX3, TBX4, TCTN3, TGFBR2, TM2D3, TMEM63B, TONSL, TP53, TREM2, TSPYL1, UBE3B, UBQLN2, UFC1, UFD1, UNC13A,
VAPB, VCP, VPS13B, WDR35, WNT3, WRN, XPNPEP2, XPO1, ZBTB7A, ZIC3, ZNF699
